Organism: Rattus norvegicus
Source: Alliance of Genome Resources disease annotations
Evidence codes: IEA electronic annotation

Associated genes (1):
- Slc12a6 (solute carrier family 12, member 6): implicated via orthology, IEA based on SLC12A6 (Hsa), Slc12a6 (Mmu)

Disease: agenesis of the corpus callosum with peripheral neuropathy
A neurodegenerative disease characterized by autosomal recessive inheritance with early onset of severe sensory-motor polyneuropathy, variable degree of agenesis of the corpus callosum, amyotrophy, hypotonia, and cognitive impairment that has material basis in homozygous or compound heterozygous mutation in the SLC12A6 gene on chromosome 15q14.
Identifier: DOID:0090003
Synonyms: ACCPN; agenesis of corpus callosum with neuronopathy; agenesis of corpus callosum with peripheral neuropathy; Agenesis of Corpus Callosum with Polyneuropathy; Andermann syndrome; Charlevoix disease
Parent terms: is a autosomal recessive disease; is a neurodegenerative disease; is a neuropathy; is a Agenesis of Corpus Callosum
